Set: glutamate catabolic process (GO:0006538)
Species: Drosophila melanogaster
Database: FlyEnrichr library GO Biological Process GeneRIF Predicted zscore
Set type: genes predicted for the term from their co-expression with genes already linked to it

Genes (21):
- Arp3 (Actin-related protein 3)
- Atg6 (Autophagy-related 6)
- brn (brainiac)
- Ced-12 (Ced-12)
- DCTN2-p50 (Dynactin 2, p50 subunit)
- GABPI (beta4GalNAcTB pilot)
- Gcn5 (Gcn5 acetyltransferase)
- IntS14 (Integrator 14)
- MAPk-Ak2 (MAP kinase activated protein-kinase-2)
- mora (morgana)
- nac (neuronally altered carbohydrate)
- OSCP1 (Organic solute carrier partner 1)
- p115 (p115)
- pins (partner of inscuteable)
- Ppt1 (Palmitoyl-protein thioesterase 1)
- Psn (Presenilin)
- ric8a (ric8a)
- Sec6 (Secretory 6)
- Septin2 (Septin 2)
- Ssu72 (Ssu72 CTD phosphatase)
- thoc5 (thoc5)
